Organism: Rattus norvegicus
Source: Gene Ontology annotations
Aspect: biological process
Evidence codes: IEA electronic annotation; ISO sequence orthology; ISS sequence or structural similarity

Genes annotated directly (3):
- Pdgfrb (platelet derived growth factor receptor beta): involved in, ISS; ISO
- Tcf21 (transcription factor 21): involved in, ISS; IEA; ISO
- Pdgfra (platelet derived growth factor receptor alpha): involved in, ISS; ISO

GO term: metanephric glomerular capillary formation
The process that gives rise to a metanephric glomerular capillary. This process pertains to the initial formation of a structure from unspecified parts.
Identifier: GO:0072277
Parent terms: is a glomerular capillary formation; part of metanephric glomerulus vasculature morphogenesis
